Organism: Homo sapiens
Source: Gene Ontology annotations
Aspect: molecular function
Evidence codes: IBA biological aspect of ancestor; IDA direct assay; IMP mutant phenotype; NAS non-traceable author statement; TAS traceable author statement

Genes annotated directly (10):
- ERCC5: enables, IBA
- RAD50 (RAD50 double strand break repair protein): contributes to, IDA PMID:9705271
- SETMAR (SET and mariner transposase domain methyltransferase): enables, IDA PMID:21491884; IMP PMID:24573677; IBA
- RBBP8: enables, IMP PMID:18716619; IMP PMID:19202191; IMP PMID:31802118
- ASTE1: enables, IDA PMID:34354233
- MRE11 (MRE11 double strand break repair nuclease): enables, IDA PMID:9705271; TAS PMID:9705271; IBA
- ERCC4: enables, IDA (part of nucleotide-excision repair) PMID:32034146
- ERCC1: contributes to, IDA PMID:7559382
- BIVM (basic, immunoglobulin-like variable motif containing): enables, IBA
- DCLRE1C (DNA cross-link repair 1C): enables, IDA PMID:11955432

Complexes and other annotated entities (2):
- ERCC1-XPF endonuclease complex: enables, IDA PMID:9525876
- BRCA1-C complex: enables, NAS PMID:29709199

Further genes annotated to more specific terms (2):
XRCC1 SND1

GO term: single-stranded DNA endonuclease activity
Catalysis of the hydrolysis of ester linkages within a single-stranded deoxyribonucleic acid molecule by creating internal breaks.
Identifier: GO:0000014
Synonyms: single-stranded DNA endodeoxyribonuclease activity
Parent terms: is a DNA endonuclease activity; is a hydrolase activity, acting on ester bonds
Child terms with annotated genes: 3' overhang single-stranded DNA endonuclease activity (5)
